adult (part 2 of 2)
Homo sapiens, Harmonizome dataset TISSUES Text-mining Tissue Protein Expression Evidence Scores

Fully developed and mature: GROWN-UP. (BRENDA Tissue and Enzyme Source Ontology, BTO_0001043)

Set type: tissue
Association: protein-tissue associations from automated text-mining of biomedical literature
Measurement: association by text-mining

Genes, continued:
VGLL2, SCAI, FABP5, RRM1, FRZB, ADH5, CRY2, NRXN3, SIRT7, FEZF2, GPT2, CCKAR, ACOT7, GDF11, ALAS1, KRT12, CNTN6, ASXL2, PSMG3, P2RX7, TGFBR3, ATOH7, WRAP73, SHC1, PLEKHN1,
ABCA2, AMT, SEC14L3, MYCL, RNASE2, CCL11, TMPRSS15, NME1-NME2, NME2, CKMT1A, SDHA, FABP2, MYO7A, ATP2B1, PARVA, OR8B8, MMP23B, OR8D1, OR8D2, TLR5, HELT, TMEM54, MYBL1, TCF4, CDK6,
WNT9B, PRND, GLYAT, FKBP10, TNFRSF12A, RFC1, OR10A5, KCNMA1, CISH, TEAD2, CYP26B1, CXCR2, F10, POLDIP3, PERP, ALOX5, IL17A, APLNR, TPBG, ARNT, NHLH2, EFEMP1, STC1, NFKB1, SLC43A2,
TEAD1, CLK1, GALP, TUBA1C, CAMK2A, PCDH10, OGT, PAPPA, EFNA1, GPHA2, TNFSF13B, CFB, EHMT1, XBP1, ASL, ANK2, OBSCN, FECH, SLC2A10, EGR3, PCDH11Y, PLIN1, CLEC3B, PRM1, JPH2,
POPDC1, PTPRN2, ITGA6, KDM6A, XRCC1, FOXP1, C1S, AFF2, MMP11, ARFRP1, PABPN1L, HSD17B4, CSPG4, LGR6, ENSA, EIF4E, RIPK1, PRSS3, MFGE8, LAMP1, PID1, CTH, TICAM2, CLDN1, TLE1,
LRRK2, HOXB6, TGFBI, CD276, ACTA1, MMP7, TRPM8, ABCC1, GATA5, ARX, DAZ1, HNMT, IL1R1, LIMK1, HOXB2, NDUFAB1, REG1A, DTNBP1, RFC2, SPAST, IKBKG, LOXL1, KMT2B, IDO1, ALDOB,
TCN2, TBX3, SEL1L, BMP5, PARK7, GRIK4, MLLT10, HBQ1, PPIA, BMPER, RPGRIP1L, KCNJ5, DGCR8, PHB1, YAP1, HOXA11, ADCY8, PGM2, DHCR7, SFTPA2, CTNNBIP1, FUBP1, CD55, APRT, TCHH,
ADCK2, RARB, MYH3, ANXA1, SDC1, CXCL2, MAP2K1, MLLT11, AZU1, ACADS, VHL, GP1BA, TGM2, SIRT5, SYT1, PLTP, ACTN4, FOLH1, KDM5C, MCOLN1, FRMD6, DAZ2, SERPINH1, AGAP2, MARS1,
FBN3, CUTA, KCND2, FOSL1, KCNAB1, PTMS, CYP2C8, EXTL3, NFIB, PNOC, ABCB11, FRS2, CSF3R, LEMD3, MERTK, YBX2, GUK1, CRYAA, S100A4, LIPE, FXN, FMO5, ASCL2, IMMT, SIM1,
MYH2, SRMS, IGBP1, RGS2, SULT2B1, BIRC2, HOXC8, HSPB8, ADRA1B, CSH2, TET1, RHEB, HJV, DROSHA, ATP2C1, AP2M1, AMPH, SLC11A1, SIRT3, BCL11B, CHRM2, ZFY, ABCC4, PODXL, VIL1,
QKI, SHC3, RAB1B, BHMT, EGFL7, ELAVL2, SLC22A5, PRCC, CHD4, UBE2H, P2RY2, TSSC4, VASP, MFN2, CDH16, NFE2L2, MASP2, LIN7A, CX3CR1, AK1, STPG1, FSTL3, FGF19, SCNN1D, JUND,
MAGEA4, PTPRN, ADH1A, MEOX2, FZD6, KLF5, AREG, NAT1, FCGR2A, GCSAM, OLFML3, IGLL5, SRD5A1, TIMP4, PRKAG2, NGB, FCGR1A, CLDN3, KDM1A, LRPAP1, CROCC, PDGFA, SCNN1A, S100G, ITGA3,
WIF1, DACT3, KIF1B, COL4A5, ACRV1, CBFA2T3, PBX3, RLN3, POSTN, ANO1, FMO4, CHAD, MAGED1, PDLIM7, CSH1, LMNB1, EPHX2, CRYZ, UNC5B, UBE3A, MYO1A, TFR2, FGFBP1, NLGN3, USP9X,
SALL1, ALDOC, TBX2, MRTFA, ROR1, NPAS1, AKR7A2, MAD2L2, EEF2, MIB2, RTN4RL2, NUDT10, CLN6, UBB, PLEK, A2M, FAH, ADAMTS9, SEPTIN2, FPGT, PSMC6, SLC67A1, SLC25A13, CITED2, PPP1R1B,
DGCR6, AGL, DPYS, EIF4EBP1, CRABP1, FMO2, MVP, RAC2, S100A6, COL6A1, STK11, TCF12, FCER1A, SLC16A2, AK6, HOXB3, TIMM17B, DLG3, ZMPSTE24, TARDBP, ASCL3, PSAP, ACVR1B, SRSF2, NAIP,
IGH, PPAN, SAR1A, OGG1, AQP9, DIABLO, C1R, PRELP, ABCC2, DSG1, HOXC9, GCNT2, NLRP3, COX8A, MCAT, PRSS1, TRIM24, HEY2, LHX2, ACOT13, TWNK, ARF3, CCL17, LHX9, MRPL58,
RING1, ZFHX4, PREP, DKK3, RTN4RL1, PABPC5, LTBR, CYP11A1, SLC3A2, SLC25A18, SEMA3F, CASP7, CHRNA3, MEPE, ZNF148, SIM2, RUNX3, SLC12A5, MEIS2, SH2D1A, PSD, HSF4, CYB5R3, NDRG2, CACNA1B,
MLLT3, BMAL1, CLCA4, RPS6KA5, NOS1AP, SYNM, SIRT6, APOA4, FGF16, RHOA, SPON1, DNAJC5, HOXA13, IDH3B, CRISP2, PCYT1A, ARG1, FOXJ2, NGDN, IMPA1, CALCRL, CMPK1, ANG, GABRA4, AMBRA1,
SCG2, IL31RA, CYP4F2, WDR5, OLFM4, SOX18, UGT2B7, DSG3, OVOL1, KIF3A, FGF12, AP1M2, ATP2B2, LIF, GCKR, C1QTNF12, LIG4, SOX21, PROK2, RNF19B, TTC39A, NTM, POU3F4, PSMA2, DPYSL2,
SLPI, MGLL, ATP6V0A2, TWIST1, QRSL1, LCORL, COLEC10, IDE, SCX, KIF2B, POU3F1, CLCA1, AMPD1, JPT1, LHX4, MUC6, SLC25A17, MIR21, NCR1, CXCR3, DHPS, COL4A1, ACTN2, PRKCSH, FOXH1,
PXN, H2BC7, H2BC4, THBS4, LMX1A, C1QBP, RACK1, RORA, KIR2DL3, CHRNA6, RAP2B, AFM, INCA1, SLC30A2, PLA2G2A, KCNE1, KMT2E, GCLM, GDF6, MMP10, ERF, FEZF1, CTNND1, FOXD3, TFAP2A,
CDR2, SATB2, EMD, ALDH1A1, RXFP3, ITGA7, CHI3L1, CXCR5, CD1D, CACNA1G, HLA-DOB, DUOX1, ZFX, SP3, UGT2A1, UROS, AADACL3, RNPEP, INTS8, PALLD, SRRM1, PKD2L1, SULT1A4, GPR83, DKKL1,
CFL1, CSHL1, MUC4, RELT, BDH1, SLC10A2, PLXNA2, AASS, RCAN2, PRDM1, SCGB3A2, CD2AP, G6PC2, ITPR3, TPT1, PFN4, DMRT2, HMGB2, ARL4A, A1CF, DDR2, KCNK6, AKT2, DNAJB1, DNAJB6,
CITED1, RHCE, SPEN, OXCT1, FIGLA, MELTF, DUX4L8, HMGB3, MSC, TGIF2LY, ITGAE, WNK1, XIRP1, H2BC1, MGAT5, ARR3, HOXC6, GNS, SGPL1, GALR1, GCDH, CGA, ADH6, SNHG12, SLC9A3,
CLCA2, NELFE, UBC, GDA, GATM, MAP3K20, CLEC2B, CLEC3A, RNGTT, HLA-DRB5, NUB1, GSC2, FMN1, LHX8, OSMR, GNRH2, PGA3, PGA4, MANF, H1-1, CPA6, ZP3, STRN, PRSS12, FOXE1,
HDAC3, AMELX, WWC1, OR5K1, MCF2, RAPGEF1, SIGLEC10, SOD3, FGB, DNM1L, HOXC4, CLEC10A, RIPK3, ACOX1, PCYT1B, MTHFD2L, TXNDC9, GDF2, HOXA1, HSPG2, CES1, F13B, GLYATL1, ATP8B1, RPS27A,
SDC4, PLCB1, APBB1, THEM4, DYNC1H1, ROBO1, KLK1, LAMA5, EPS8, LY86, RFX1, TBCA, PIK3CA, POU2F3, PALS1, TAS1R3, ZFP42, AKTIP, GRPR, KCNJ1, NCOA2, SSTR2, DOT1L, DYNLRB1, ADIPOR2,
S100A1, CXXC4, CDH3, ORMDL3, CABLES1, WASHC1, NOBOX, SSTR1, SKI, DHRS3, MRI1, AKAP13, FHL2, KCNH8, EGF, NDP, HM13, BARX2, CCL21, CA14, BMP15, LIM2, RAB3A, CEP104, SMAD9,
NAGLU, ZMYND10, ADIPOR1, TCF21, POU3F2, NR2C1, IFNGR1, BLOC1S6, ANGPTL7, SEPTIN9, TOB1, AARD, TST, FOXF1, LAMP2, NAGA, CCL4, CNMD, CRB1, MYO6, SRGAP3, MAGEC1, KLF11, ATF2, MFRP,
NBPF10, CEACAM20, RXRA, BIRC7, TOR1A, GIPR, PLXNA1, DTNA, CACNG1, AMER1, NPTXR, DZIP1, SP8, KCNJ4, MIRLET7C, H2BC26, CCKBR, H2BC18, KLF6, H2BC9, CPT1A, PLIN2, LMOD2, PROX2, HDGF,
ITM2A, ALDH1L1, GPR17, H2BC5, ADCY5, PRR25, SAXO1, EXOC3L4, SERPINB8, CCL8, ATXN3, NSF, CCL13, ITLN1, DBP, NALF2, ARHGEF12, FGF20, SLC1A6, MSN, C11orf40, GTF2A2, CD200, LDHAL6B, HOPX,
HAS2, OAZ3, MCPH1, P4HB, SNTG1, ONECUT1, EPRS1, PRDX1, POLB, PRLH, CNTN5, DUSP6, CD83, HMOX2, EZH1, FDX1, KLRK1, MLXIPL, CXCR1, CASP6, SAGE1, ERCC4, ASPA, TMTC1, GFRA3,
SPOCK3, TPP1, KIRREL3, H1-6, KEL, GPM6A, WASH7P, PDE8A, DVL3, PHLPP1, DCK, VANGL2, IL9, ADD1, VAV1, NADSYN1, CPAP, HSPA5, TLE5, VGLL3, DAPK1, NEUROD6, HOXC10, PSMG1, CUX1,
CD164, MNT, PHF20, OGA, ANKRD1, NPTX2, GJB5, RBFOX1, KRT3, PRG4, ITGB4, MYH8, NAA50, SPATS2L, BHLHE41, FEM1B, PTK7, APTX, RPS6KB2, PANK2, SLC7A11, DUOX2, GSX1, NCF4, ALG11,
CLN3, RAMP2, CACNB2, ETFDH, SRD5A3, YES1, RBM10, WASH6P, WNT16, GJC2, NMB, DSC3, SLC6A11, MEMO1, ESAM, ARRDC1, KLK11, S100A5, DAB2, AK2, CCT6A, NADK, HPS1, CRYGD, IGLV3-10,
IL13RA2, SPINK1, CEP128, FSD1L, BLTP3B, LRRC14, RTL4, SEC14L4, ANKRD60, FSTL4, POLR1F, OR4P4, FBXL13, MDH1B, RITA1, OR4S2, LCE4A, IFNAR2, DHX57, TMEM232, DEPDC4, TMEM178A, SLC61A1, TAS2R60, RABGGTB,
NPAS4, CYTL1, UBE2S, TYRP1, POU1F1, CLCN2, SNORA29, MTNR1A, ABCA7, SAMD11, TOMM40, CD2, HAT1, GTF2IRD1, DFFB, DHRS9, CDS2, COASY, AIPL1, GRK2, H2AZ2, IGLV5-52, STS, NYX, HOXD3,
RHOB, ACAT1, KCNJ8, HAL, UBR1, LINGO4, CUBN, NPR3, HSD3B2, EXOSC10, TRAF6, MMP25, TRPV6, OTOF, FOXO4, MYT1L, SSBP2, TUB, PCDH9, TPTE, CYP24A1, BMX, ARL15, SIAE, CHRM3,
ETFA, FBLN2, PDLIM1, KHDRBS1, SLC30A1, MYH4, DUX4L6, OPALIN, PLA2G6, H2AC8, H2AC4, PLCB4, S100A8, MIER1, CSN3, SMTN, RAF1, CD3D, KAT2B, YME1L1, NR2C2, ADCY1, MBTPS2, PRICKLE1, TLR6,
LDB1, DEFB1, TAF8, JAK1, KIF5B, RBPJL, PPP2R3B, AKR7A3, RFX3, GIPC1, XPC, JUP, PRKCA, GPC1, GRIP1, GYS2, DNASE1, RASA1, FOXA3, ALDH4A1, NMRK2, EFEMP2, RERE, SPAG11A, MON1A,
DHX15, TCL1A, NUP153, HOXB1, SHF, STX8, SREBF2, RPL22, UBA52, CYP2A13, CLEC12A, GGT6, CEPT1, SLC46A2, ALDH9A1, TFF3, APLP2, ATP2B3, KIR2DL1, DCTN1, P2RX1, STYX, FXR2, WFS1, CENPS,
MTTP, HIVEP3, ONECUT3, HOXD12, TARS1, PDZK1IP1, IL31, BRD3, SKAP2, CELSR3, RAP1GDS1, MAX, SHANK3, HNRNPC, GDF10, MIR192, CERT1, HSF2, GGTLC1, NTSR2, SEMA6A, FH, RIT2, SERPINA2, SUZ12,
ANKK1, SRSF7, ANGPTL5, TLE2, PIM2, KLF2, ETS2, HNRNPDL, MAGEE1, CYBA, ADAMTS1, MYDGF, ALAS2, CD3G, SDCBP, USF2, TNKS, HTR7, COL11A1, RBM15, NKX6-2, CHN2, ELSPBP1, PDIA3, FPR1,
CPVL, SSTR3, CDC25B, CSNK2A1, ECEL1, PCGF1, SLC2A9, PCDH20, MFN1, HSP90B1, BAGE2, GADD45A, SDHC, AMELY, VN1R1, MACROH2A1, RAMP1, ATG5, PLCE1, SLC30A3, SLC1A5, FJX1, CCT7, E2F3, HAP1,
PRKCZ, EFHC1, EML5, LAMB3, WWOX, FBLN5, COL4A3, ZNF436, MKLN1, NEBL, CPEB1, RPL29, RPAIN, DNM1, GGT5, PAPSS1, TRGV1, FKTN, DHDH, PTGES, ADORA2A, HMBS, CHST10, RNF112, SMAD6,
IL2RG, KRT16, TGM1, SLC22A4, SEPSECS, KLF3, E2F4, SKP2, SETD1A, BCAT2, GGT7, MYO5A, SFRP2, FOXC1, EDC3, FANCB, ITIH4, PKP2, ACSL1, SLK, PHLDA2, TSC1, SLC25A16, EVL, TECR,
HESX1, INTS3, BHMT2, CR2, UPK3A, UGT2B4, WDR11, NEUROD2, ADCY9, OMA1, CDH8, PEG10, DPAGT1, LDB3, STRC, STRCP1, WDTC1, GLUD1, SNRNP70, SNRPA, BRD9, GFER, SLC22A6, PEX19, EMILIN1,
TNN, TRIM21, SCGN, NRF1, DMXL2, ADCY3, AQP7, RASSF1, HACL2, NRAP, MLLT6, TACR2, CBX5, PRDX3, ELK4, KLK8, KLF15, ARL6IP5, RLIM, IDH3G, HAS3, SLC26A4, EDN2, CASP2, MAP9,
SH2B3, BMP8B, GPR15, SNRPD2, RNASE1, UGP2, NR0B2, FAT1, SPAG11B, GNB3, WIPF2, RBSN, SULT1A3, NCOR1, PDS5B, UGDH, PUM2, NELL1, NARS1, WNT5B, CD96, CCR1, RAPGEF5, PDGFC, AGO1,
CT45A1, IGHV3-30, NRG3, SOHLH1, CKAP5, RDH10, PLK2, SPOCK2, FOXC2, TMEM245, OR8G2P, YPEL4, BUD13, AQP8, CST7, DUT, HPGD, AACS, LTC4S, BHLHA15, PGK2, KLHL2, ALG10, KCNE2, TCOF1,
ULK3, ALS2, BMPR1B, HHAT, MCM2, COL4A4, PRAMEF12, VIT, CAPN2, CLN8, TPM3, GRIN3B, FREM2, DYNLL1, TOP2B, ELAVL1, ANXA2, CCDC85B, STIL, CLEC2A, TNFRSF8, PITPNA, TCN1, TEK, NLN,
KRTAP1-3, IK, CHST14, LRP4, TDRD1, SELENON, OGN, DACH1, IGLV2-14, PTGDR, CX3CL1, SIRPA, WDR1, ZNF484, PGPEP1, AP2B1, SDHD, ATF4, UCN3, BTD, NSUN2, KARS1, ATL1, PCK2, CXCL13,
SALL2, PRNT, DDO, ELOVL2, MAP3K5, DNASE2, FGF22, CMAHP, HPSE, ZNF79, PPP3CA, CKAP2, SPAG9, BIRC3, FABP6, PI3, SLC16A1, IGLV9-49, HOXA2, ANO7L1, FABP1, STK25, TAS2R5, WNT6, ICAM3,
SPIRE2, RGN, PRDX2, FAM131C, PYCR2, CRLF2, KRTAP1-1, EGLN3, IDH3A, CERKL, DGAT1, DEK, SAA2, DDX3X, PTPN23, FGF14, HEXD, PLCG1, CDKN2C, UFD1, IGSF6, PLK4, HPCA, CD177, SSTR4,
PTK2B, COL14A1, SLC35E2B, CCL25, SLC40A1, PLAG1, DCPS, FIP1L1, SLC22A8, PRAME, SYS1, RAVER2, MAP1LC3B, LDHAL6A, SHANK1, SLC8A2, EGLN2, TENM1, NVL, GABARAP, NUCLEOLIN, DNPEP, DEAF1, IQSEC1, DTNB,
POU4F3, PGM3, TRIM63, MUC3A, CAVIN4, PTH1R, PDHA1, RXFP1, ATOSB, EREG, PRKG1, HSP90AB2P, TTC33, HIGD1C, OR5P3, PYCR3, TAS1R1, ZNF608, TNFRSF18, PNPLA2, NUP37, MTHFD2, IGHE, PFKFB3, DNAJA1,
IRF1, CSF1, KREMEN1, NCOA4, KLK4, TFCP2, ZP2, RETREG1, SLC3A1, CDK7, KCTD12, B4GALNT1, USH2A, IGSF1, TTC34, NRXN1, SOX3, SGK1, SYT2, TRPM4, CCN1, LYN, CHST11, ADAM2, SQSTM1,
PON2, CHST2, SUV39H1, COQ8A, MYO18B, ALKBH1, TERF1, SHD, NFATC2, GABRA5, PPP3CB, IL18BP, POMT2, PDGFD, ALDH1A3, SLC22A3, NLGN2, CTSE, ACVR2B, AGTR2, PDC, FCN2, ACTR3, CTSF, PDE1C,
GAN, GRHL1, COL10A1, OTP, OPRD1, ITGB6, FZD3, ST8SIA6, USH1G, SLC23A2, TYK2, RHOBTB3, NMS, ELK1, IRX3, HIRA, ITM2C, GFI1B, DERL1, CACNA1A, CSN2, SOD1, FZD5, IRX6, FOXD2,
TRPC7, RELA, CCN4, TAF10, PCSK7, CSTA, MPG, PEMT, SELPLG, SLC71A1, TUBB, KCNIP4, FKBP7, YWHAH, ZDHHC23, FKBP9, GLO1, TRPV2, TRIM33, AVPR1B, TERF2, H2AB1, CLIP1, GBX1, SGCG,
KLKB1, MUSTN1, ADCY10, AMPD2, TACC3, TENT4A, IRF4, HSD3B7, TBX22, FGG, KLF9, S100A12, MAFA, DDR1, PCDH17, CREB3L2, DFFA, AVEN, MGRN1, BCAT1, CCNG1, TACR3, CTBP2, SYN2, SERPINA12,
CBLN2, ADGRD1, EPAS1, SYK, PRAMEF10, EPX, KCNJ12, DCLRE1C, ETV4, HMGCS1, CCN3, OPRL1, ADGRG6, CD79B, SEMA4C, CPT1C, KCNB1, AICDA, ABCD1, CRELD2, PURB, ZNF135, RPA4, GABRP, FCGR1BP,
SORT1, RGS3, ARG2, GREM1, CHRDL1, REXO1L1P, CDH15, CYBB, SEPTIN3, MESP1, LAG3, CD74, ROBO4, PDE1A, FKBP6, SLCO1C1, UROD, NLE1, SNW1, XG, PBXIP1, MASP1, FKBP1A, ZFHX3, KIF7,
FCGR3A, PDE6B, PHOX2B, UTP3, APLP1, PCDH7, SMARCA5, OR7A5, ZSCAN25, OR6Q1, CACNG5, EIF2B5, ATP9A, OR7C1, NMUR2, CA6, PRMT5, SRRM2, KRT84, ARVCF, TAMALIN, TJP2, RASGRP1, COPB1, H3C13,
H3C14, H3C15, IQSEC3, RNF34, STIM1, TFAP2C, XPO5, NPB, KLRC2, SYT4, CAV2, LRRC38, CAPN10, TXNRD1, GANC, FHIT, NANOS1, MATN3, PMCH, DAAM2, PRRG2, CDC25A, HMGCS2, COPG2, PCBD1,
RHOXF1, PTBP1, C1orf167, DNASE1L3, IRF7, PLA2G10, FOXL1, KLK6, BCOR, PRKX, RPS6KA1, ATG12, THBS3, TMPRSS9, NELL2, E2F5, ZBED4, TMEM132D, FKBP3, PON3, REXO2, CPN1, SNCG, C1D, COCH,
RAB8A, CHGB, MRS2, PCK1, CTSG, SNCB, QSOX2, DNAH9, IQSEC2, PORCN, OTX1, UCN2, ERG, ZNF367, DBI, VPS13C, CHRNB4, PDPK1, PDXP, ART3, ATP7B, CDK18, ATG16L1, GSTM3, ELOVL5,
DNAJC16, PANX3, RIPK4, CCR10, SKOR1, DDX3Y, GP9, CERK, FANCA, TRIM15, TRIM10, ARAP2, GMPS, VCP, LAPTM4B, CHKA, NBPF1, FNDC3A, TACSTD2, SLC2A8, FSTL1, VAMP1, TMPRSS6, RFX4, CLCNKB,
ABCA4, PMEL, CAPN3, SQLE, SP2, SLC10A1, RAD51, AURKB, MYO1B, PDLIM4, TKFC, ROCK1, HOXD8, EGOT, CANX, ALCAM, GSX2, RBBP9, FBXO44, COL9A1, ARNT2, DMWD, EIF4G1, SRFBP1, SUMO2,
FAS, MSMB, MRPS18B, ACAA1, HOXD13, KCNJ6, CTPS1, RPL13A, NRK, SCNM1, LHX1, SPAM1, LACRT, POLR1C, MSLNL, CCL24, GABBR2, SNIP1, IGKV1-17, MGST3, PRPS1, SMURF1, LRCH4, GDF1, GRIK5,
LILRA6, MYH10, FZD10, MPV17, EPHB6, PLXND1, MDS2, INSIG1, FERMT2, ISX, POLL, TTPA, MORF4, GPD2, SLCO1B3, CD47, PSG8, JARID2, MIR145, SCRT1, PDCL, ENTPD3, CDHR5, AMFR, LVRN,
LRRC10, SHOX2, LRIG1, ATP1A4, ZNF232, SLC9A1, BCKDHB, H1-3, FOXO6, SRL, FOXF2, XPO1, LRP1B, ENTPD1, C1QB, NAV2, MSH4, TMPRSS13, UBASH3B, SGSM2, DYNLT3, FKBP14, SYNE1, ACP2, TNFRSF25,
TK1, NCKAP5, C2, BAG6, LHX6, GAGE12I, MUL1, SLC25A27, H2AC14, H2AC7, MELK, CNN1, H2AC12, SPI1, PCP4, RBM3, AGTRAP, ASH2L, GNGT2, SLC2A12, TSPY3, H2AJ, TSPY10, MACF1, PLVAP,
UTS2, CCL22, PRAMEF20, CBLN4, CLVS1, NIPBL, PHOX2A, LPCAT3, MARK1, DND1, ULK1, APOD, ST3GAL4, MGAT4C, PIGC, MACROH2A2, CCL18, RRAS, CSK, KIF11, PAX9, NME1, LPIN1, FSCN2, MED12,
PTAFR, IFNA17, RTBDN, GANAB, H2AC17, RAPGEF2, CXCL5, CAPN15, SEMA4D, DMBT1, H2AB2, CLDN4, CYP2W1, NDST1, H2AC11, ESCO2, TBK1, MAP2K3, FABP12, KLK7, PDE4D, ADAMTS17, HMX2, LAMC2, NR1H3,
ATP6AP2, CHPF, HERC5, WDR77, CELF4, HLCS, STAC, SEMA3C, NAE1, SLC23A1, HNRNPA2B1, OSTC, GP2, PHLDA1, HNRNPA1, PCP2, CD8A, ABCG4, ELP3, EPHA6, ADGRF1, EML1, P3H1, TRIM26, ZBTB17,
HAPLN2, MIA, KCND3, FFAR1, RAB27A, DCD, BSX, STAC2, CTCFL, RAPGEF4, SLC22A10, SERPINA5, MAP3K6, MAP3K12, TFDP3, DISP2, ZNF569, DPPA3, PFDN4, VBP1, CHRM1, CDK9, BEST3, SCNN1B, TFF2,
PRCD, RAE1, CIRBP, PDE4B, EGR4, RSBN1, CPZ, OR1B1, ZNF235, TMEM38B, EGR2, AJAP1, POU3F3, BAMBI, SGCE, BHLHE40, FBLN1, ITGAV, CAPS2, GAS2, COPS5, IL13RA1, METRN, RORC, MLF1,
CA9, THEM5, ACP5, MAPDA, SLC12A6, ADCY7, HOXD11, ASPN, FKRP, SLC29A1, CST6, IL23R, ICA1, PTGDR2, RRAGD, CACNA1F, CFLAR, ROCK1P1, ATOX1, STK4, RNF43, MYOZ2, PSTPIP1, CSNK2B, PDE7B,
RRS1, FBXO11, DACT2, TET3, MPI, ETNK1, PLXNB1, LY6E, EPS15, RPGR, FRMD4A, NFKBIZ, SPAG17, KMO, AHCY, ACTA2, MAGEA3, GCFC2, F11R, TMOD1, MYH7B, MAPK1IP1L, CACNG8, GTF2B, GGH,
DENND1B, DLL3, ATIC, RORB, PDE8B, HLA-DPA1, PRKAR2B, PMM1, PKD1L2, NKAP, TWF2, MXD4, SSTR5, TRPC4, GTF2A1L, EVI5, ACTG2, CDA, IGHV1-2, GMFB, RARG, KCTD5, GIPC3, AHI1, NOX1,
SFN, MSLN, ATXN2, SIN3A, GRID2, UGT2B10, FAT3, CLCN6, OLFM1, EOMES, HSD17B10, VRK3, ENAM, UBTF, LGALS13, VAT1, CRTAC1, SGPP1, CHD8, PLAAT5, LYPD3, CTDSP2, AKR1C3, H1-4, DNM3,
ZAN, ITGB5, CRCP, TUBE1, UBE2A, PROKR1, JCHAIN, KNL1, PTGER3, H1-2, TNFRSF9, ADIPOQ, TLN1, PROKR2, UPRT, FGL2, YARS1, H1-5, SHPK, ANXA3, PSG9, NDUFB9, HSPE1, SAT1, HSPB1
